microRNA set: GO0050796 regulation of insulin secretion
Species: Mus musculus
Database: miEAA, miRWalk GO mature

microRNAs (15):
- mmu-let-7b-5p
- mmu-miR-122-5p
- mmu-miR-124-3p
- mmu-miR-125b-5p
- mmu-miR-136-5p
- mmu-miR-140-5p
- mmu-miR-146a-5p
- mmu-miR-19b-3p
- mmu-miR-298-5p
- mmu-miR-301b-3p
- mmu-miR-340-5p
- mmu-miR-351-5p
- mmu-miR-425-5p
- mmu-mir-483
- mmu-miR-7b-5p
